Salivary Gland-monocyte
Homo sapiens, Enrichr library Tabula Sapiens

Set type: marker genes of a cell type
Resource: https://tabula-sapiens-portal.ds.czbiohub.org/

Genes (100):
- S100A9 (S100 calcium binding protein A9)
- RPS11 (ribosomal protein S11)
- TMSB4X (thymosin beta 4 X-linked)
- CD163 (CD163 molecule)
- SELENOP (selenoprotein P)
- UBA52 (ubiquitin A-52 residue ribosomal protein fusion product 1)
- RPL37 (ribosomal protein L37)
- RPS29 (ribosomal protein S29)
- CTSS (cathepsin S)
- JUN (Jun proto-oncogene, AP-1 transcription factor subunit)
- S100A4 (S100 calcium binding protein A4)
- RPL13A (ribosomal protein L13a)
- RPS16 (ribosomal protein S16)
- RPL8 (ribosomal protein L8)
- RPS19 (ribosomal protein S19)
- CD74 (CD74 molecule)
- RNASE1 (ribonuclease A family member 1, pancreatic)
- RPL37A (ribosomal protein L37a)
- SRGN (serglycin)
- EEF1A1 (eukaryotic translation elongation factor 1 alpha 1)
- TMSB10 (thymosin beta 10)
- RPS4X (ribosomal protein S4 X-linked)
- PTMA (prothymosin alpha)
- FOS (Fos proto-oncogene, AP-1 transcription factor subunit)
- RPL32 (ribosomal protein L32)
- RPL18A (ribosomal protein L18a)
- RPS23 (ribosomal protein S23)
- RPS8 (ribosomal protein S8)
- C1QA (complement C1q A chain)
- STATH (statherin)
- CCL3 (C-C motif chemokine ligand 3)
- RPS18 (ribosomal protein S18)
- MT-CO1 (mitochondrially encoded cytochrome c oxidase I)
- EIF1 (eukaryotic translation initiation factor 1)
- MT-CO2 (mitochondrially encoded cytochrome c oxidase II)
- RPL34 (ribosomal protein L34)
- TPT1 (tumor protein, translationally-controlled 1)
- VIM (vimentin)
- RPS14 (ribosomal protein S14)
- RPS15 (ribosomal protein S15)
- RPL41 (ribosomal protein L41)
- RPS24 (ribosomal protein S24)
- HSPA1A (heat shock protein family A (Hsp70) member 1A)
- RPLP1 (ribosomal protein lateral stalk subunit P1)
- B2M (beta-2-microglobulin)
- RPS6 (ribosomal protein S6)
- RPS21 (ribosomal protein S21)
- TYROBP (transmembrane immune signaling adaptor TYROBP)
- MT-CYB (mitochondrially encoded cytochrome b)
- KLF6 (KLF transcription factor 6)
- MT-CO3 (mitochondrially encoded cytochrome c oxidase III)
- RPL19 (ribosomal protein L19)
- RPS13 (ribosomal protein S13)
- MRC1 (mannose receptor C-type 1)
- RPS27A (ribosomal protein S27a)
- RPS15A (ribosomal protein S15a)
- MT-ND2 (mitochondrially encoded NADH dehydrogenase 2)
- HSP90AA1 (heat shock protein 90 alpha family class A member 1)
- MT-ND5 (mitochondrially encoded NADH dehydrogenase 5)
- RPL7A (ribosomal protein L7a)
- S100A6 (S100 calcium binding protein A6)
- FTH1 (ferritin heavy chain 1)
- MT-ATP6 (mitochondrially encoded ATP synthase 6)
- C1QB (complement C1q B chain)
- PRB3 (proline rich protein BstNI subfamily 3)
- HTN3 (histatin 3)
- MT-ND4 (mitochondrially encoded NADH dehydrogenase 4)
- MT-ND3 (mitochondrially encoded NADH dehydrogenase 3)
- RPLP2 (ribosomal protein lateral stalk subunit P2)
- RPL36 (ribosomal protein L36)
- FOSB (FosB proto-oncogene, AP-1 transcription factor subunit)
- RPL30 (ribosomal protein L30)
- RPL12 (ribosomal protein L12)
- RPL11 (ribosomal protein L11)
- RPL29 (ribosomal protein L29)
- VCAN (versican)
- RPS9 (ribosomal protein S9)
- RPS3 (ribosomal protein S3)
- S100A8 (S100 calcium binding protein A8)
- RPS2 (ribosomal protein S2)
- HTN1 (histatin 1)
- LYZ (lysozyme)
- RPL28 (ribosomal protein L28)
- RPL18 (ribosomal protein L18)
- PRB4 (proline rich protein BstNI subfamily 4)
- SH3BGRL3 (SH3 domain binding glutamate rich protein like 3)
- PDK4 (pyruvate dehydrogenase kinase 4)
- RPS28 (ribosomal protein S28)
- OAZ1 (ornithine decarboxylase antizyme 1)
- SMR3B (submaxillary gland androgen regulated protein 3B)
- TXNIP (thioredoxin interacting protein)
- RPS27 (ribosomal protein S27)
- EREG (epiregulin)
- MT-ND1 (mitochondrially encoded NADH dehydrogenase 1)
- RPL35A (ribosomal protein L35a)
- FTL (ferritin light chain)
- CST3 (cystatin C)
- NFKBIA (NFKB inhibitor alpha)
- RPL39 (ribosomal protein L39)
- CCL4 (C-C motif chemokine ligand 4)
